GeneRIF Biological Term Annotations
Organism: Homo sapiens
Source: Harmonizome
Statements describing functions of genes distilled from biomedical publications

GLE1, TACR1 (nonneurogenic)
BCL2, PLG (sks)
ARHGDIA, CHM, FNTA, GGPS1, NOS3, PGGT1B (geranylgeranyl)
MIR451A, NOTCH1 (mir709)
MIR17, MIR20A (mir1720)
ESR1, PRDM2 (riz)
BCO1, BCO2, CAT, NR1H3 (carotenoid)
ATRX, CCNA2, DAXX, NFATC1, SP100, XPO1 (tegument)
ATXN1, ATXN2, ATXN3, LY6E (sca3)
HLA-DQB1, HLA-DRB1 (limpet)
F5, GCLC, PTEN (p0036)
MEF2C, MSTN, MYOD1, MYOG, SREBF1 (myog; myogenin (myogenic factor 4). Myogenin is a muscle-specific transcription factor that can induce myogenesis in a variety of cell types in tissue culture. It is a member of a large family of proteins related by sequence homology, the helix-loop-helix (HLH) proteins. It is essential for the development of functional skeletal muscle. [provided by RefSeq, Jul 2008] (NCBI Entrez Gene Database, 4656))
FERMT1, MLPH, MYO5A (hypopigmentation)
CSNK2A1, TSPY1 (t300)
BEST1, FGFR3, TWIST1 (amblyopia)
CDKN1A, CTNNB1, MBD1, MIR296, TP53 (p53p21waf1)
ADRA2B, EGFR, SSTR1, SSTR3, VWF (ssr; An elaborate tubulolamellar membrane system that underlies the postsynaptic cell membrane. (Gene Ontology, GO_0071212))
ADH1B, ADH1C, HBA2, KLF1 (corpuscular)
ABCA1, ABCC3, ABCG2, NLRP3, SCARB1 (glyburide; An N-sulfonylurea that is acetohexamide in which the acetyl group is replaced by a 2-(5-chloro-2-methoxybenzamido)ethyl group. (Chemical Entities of Biological Interest Ontology, CHEBI_5441))
HDAC1, HLCS, MIR153-1, MIR153-2, MIR539, NCOR1 (holocarboxylase)
P2RX7, P2RY1, P2RY11, P2RY12, P2RY13 (purinoceptor)
EWSR1, POU5F1 (t622)
ALKBH3, TNFSF15 (jellyroll)
ARX, DCX, PAFAH1B1, RELN, TUBA1A (lissencephaly; A congenital nervous system abnormality characterized by the absence of folds in the cerebral cortex and caused_by defective neuronal migration during the 12th to 24th weeks of gestation. (Human Disease Ontology, DOID_0050453))
HBB, HLA-B (tak)
IL6, LEPR, NAMPT (pbef1)
CAPS, CNNM2, ELAVL1, GLIPR1, PPP3CA (p21212)
VGLL3, VGLL4 (vestigial)
ALB, PDE8B (hyperthyroxinemia)
PSMG1, PSMG2 (pac2)
